Organism: Homo sapiens
Source: miEAA, GO Annotations indirect mature

microRNAs (169):
hsa-miR-548i, hsa-miR-34a-5p, hsa-miR-548n, hsa-miR-5197-5p, hsa-miR-134-3p, hsa-miR-19b-3p, hsa-miR-4719, hsa-miR-3163, hsa-miR-3195, hsa-miR-766-5p, hsa-miR-548j-5p, hsa-miR-501-3p, hsa-miR-98-5p, hsa-miR-548ad-5p, hsa-let-7e-5p, hsa-miR-5684, hsa-miR-1323, hsa-miR-4743-5p, hsa-miR-7157-5p, hsa-miR-6874-3p, hsa-miR-6515-3p, hsa-miR-484, hsa-miR-186-5p, hsa-miR-548o-3p, hsa-miR-548aj-5p,
hsa-miR-3165, hsa-miR-378a-5p, hsa-miR-4649-3p, hsa-miR-6877-3p, hsa-miR-2114-3p, hsa-miR-6742-5p, hsa-miR-548am-5p, hsa-miR-92a-2-5p, hsa-miR-7114-5p, hsa-miR-3151-5p, hsa-miR-7106-3p, hsa-miR-548a-5p, hsa-miR-323a-5p, hsa-miR-548bb-5p, hsa-miR-559, hsa-miR-193b-3p, hsa-miR-6758-3p, hsa-miR-3605-5p, hsa-miR-548ae-5p, hsa-miR-491-5p, hsa-miR-7154-3p, hsa-miR-219a-2-3p, hsa-miR-889-5p, hsa-miR-4467, hsa-miR-122-5p,
hsa-miR-449b-5p, hsa-miR-6731-5p, hsa-let-7a-5p, hsa-miR-513a-3p, hsa-miR-216a-3p, hsa-miR-6881-5p, hsa-miR-567, hsa-miR-7974, hsa-miR-4491, hsa-miR-548as-5p, hsa-miR-27b-3p, hsa-miR-4458, hsa-miR-7853-5p, hsa-miR-125a-5p, hsa-miR-4668-3p, hsa-miR-6858-5p, hsa-miR-30a-5p, hsa-miR-30e-5p, hsa-miR-4472, hsa-miR-548ab, hsa-miR-625-3p, hsa-miR-7704, hsa-let-7f-5p, hsa-miR-135a-5p, hsa-miR-3606-3p,
hsa-miR-30c-5p, hsa-miR-548g-5p, hsa-miR-19a-3p, hsa-miR-767-5p, hsa-miR-8071, hsa-miR-3960, hsa-miR-548d-5p, hsa-miR-4447, hsa-miR-548ay-5p, hsa-miR-6514-5p, hsa-miR-3671, hsa-miR-30b-5p, hsa-miR-4689, hsa-let-7c-5p, hsa-miR-548c-5p, hsa-miR-6823-3p, hsa-miR-6819-3p, hsa-miR-4704-5p, hsa-miR-6894-5p, hsa-miR-765, hsa-miR-545-5p, hsa-miR-4452, hsa-miR-3150b-3p, hsa-miR-6796-5p, hsa-miR-548y,
hsa-miR-135b-5p, hsa-miR-513a-5p, hsa-miR-30d-5p, hsa-miR-4277, hsa-let-7b-5p, hsa-miR-548p, hsa-miR-548au-3p, hsa-miR-34c-5p, hsa-miR-148b-5p, hsa-miR-2467-5p, hsa-miR-105-5p, hsa-miR-548au-5p, hsa-miR-4784, hsa-miR-4500, hsa-miR-4443, hsa-miR-4673, hsa-let-7i-5p, hsa-let-7d-5p, hsa-miR-4698, hsa-miR-6880-5p, hsa-miR-4657, hsa-miR-676-5p, hsa-miR-7847-3p, hsa-miR-548aw, hsa-miR-3612,
hsa-miR-202-3p, hsa-miR-185-5p, hsa-miR-548ap-5p, hsa-miR-548ar-5p, hsa-miR-8085, hsa-miR-455-5p, hsa-miR-548x-5p, hsa-miR-4522, hsa-miR-513c-3p, hsa-miR-4310, hsa-miR-769-3p, hsa-miR-128-3p, hsa-miR-299-3p, hsa-miR-615-5p, hsa-miR-32-3p, hsa-miR-27a-3p, hsa-miR-4307, hsa-miR-548ak, hsa-miR-650, hsa-miR-8074, hsa-miR-607, hsa-miR-548b-5p, hsa-miR-449a, hsa-miR-502-3p, hsa-miR-548f-5p,
hsa-miR-548w, hsa-miR-221-3p, hsa-miR-7162-3p, hsa-miR-548aq-5p, hsa-miR-8063, hsa-miR-1468-3p, hsa-miR-6746-5p, hsa-miR-548h-5p, hsa-miR-219b-3p, hsa-miR-3681-3p, hsa-let-7g-5p, hsa-miR-4645-5p, hsa-miR-8072, hsa-miR-4802-5p, hsa-miR-548o-5p, hsa-miR-1178-5p, hsa-miR-4469, hsa-miR-3141, hsa-miR-876-3p

microRNA set: vesicle-mediated intercellular transport (GO:0110077)
